Gene set: ETV3
Species: Homo sapiens
Database: Harmonizome dataset Pathway Commons Protein-Protein Interactions
Description: ets variant 3.  (NCBI Entrez Gene Database, 2117)
Link: http://www.ncbi.nlm.nih.gov/gene/2117
Set type: interacting protein
Association: protein-protein associations from low-throughput or high-throughput protein-protein interaction data
Measurement: association by data aggregation

Genes (381):
GPR158, MRGBP, TPP1, HNRNPC, DDX47, POLR3A, MCM4, SNRPF, TSN, EPC1, EP400, AJAP1, RCN1, PALD1, ABCB1, SSBP1, DENND3, SH3RF1, TDG, CHCHD3, RPS16, HK1, RPS2, YAF2, RUNX2,
TNFRSF18, MAPK3, MIDEAS, APP, HADHB, SBNO2, ZBTB40, RIMS2, MRPL14, XYLT1, NONO, PHLDB2, ZFHX3, HCFC2, DNAH8, SRP9, MFHAS1, FAF2, TAF2, ATP5PO, SAMD9L, CHAF1B, AHNAK2, UBA1, CKAP4,
DDX51, PLEKHH1, RUNX1, RALGAPA1, FOSL1, SMC4, OPHN1, CAMK2D, SH3BP4, KIF12, DACT1, PRPF6, DIRAS2, ST6GALNAC6, IMMT, KIAA0319, PPIP5K2, RARS1, USP36, NUP93, NOMO2, C4A, TUBB3, PML, TUBA4A,
TXN, RAB11FIP5, POP4, SHANK2, CLSTN1, RRM1, MAPK15, NAIP, ZNF586, GANAB, SMARCA5, FN1, JUN, ZNF106, P3H1, TNPO1, DNAJB12, CYBA, IGF2BP3, ECSIT, ERBIN, ACACB, RPRD2, TRIM21, ATP5MF,
CEP55, RBMS2, MTRF1, ITGAL, PSMD2, RPL26L1, RBFA, PDS5B, MZT2B, RFC4, CTPS1, SEC11C, HOXB5, ERP44, NPR1, HSPA1B, AGPAT1, AGK, PSMA3, SERPINH1, CENPV, MYO1D, USP48, ZZEF1, PADI2,
CYP2U1, TPH1, FRMD6, ARID4B, ATP5F1C, LMNA, FOXC2, CDK5RAP2, OBSCN, SPATA31H1, NAV3, SUCLG2, SYNE1, PGD, CALCOCO2, ELFN1, ARFGAP1, PHF20, BPTF, TRAP1, PTBP1, ABCA9, BAHCC1, MATN4, HOXA10,
PHF6, CTBP1, LBX2, NDUFAF3, MUC5AC, ANLN, HSPB1, H3-3A, TRRAP, PDHA2, OPA1, MAP3K1, MAP1A, NSD3, GEMIN5, CDC26, CLEC11A, BRD10, NCOR1, PPP2R3B, CDYL, AIFM2, ZNF703, INSM1, DUSP15,
FRMPD4, PDLIM4, NPC1L1, SNX19, LGALS7B, UQCRFS1, MRTFA, CCM2L, ABRA, MAX, CSMD2, NABP2, SSR1, RPL13, MAPK7, FLNA, UBTF, AKAP8, RPS27L, RIF1, BICRA, TENM2, ZNF541, RNF130, CSF1,
CFL1, SIPA1L3, MYC, EEF1G, DENND6B, LOX, AP4B1, LGALS1, SQOR, BRWD1, NPTX2, TFAM, MRPL53, H2BC14, ACTG1, CDC42EP1, SLC25A10, MAP3K7, RBPJ, SMYD4, KIF20B, FANCM, MCF2L2, PCBP2, SGO2,
ARG1, ZC3H7B, GFPT1, MAPK8, KALRN, KLF10, PREX2, LIMS1, RBM39, ERC1, TNR, WDFY3, CTR9, KANK2, QPCTL, FHL2, TF, RBM10, HSD17B4, GABRR1, MAGEB10, PDLIM7, RBFOX2, IL16, RAD50,
ZBTB18, ADIPOR1, EXOSC1, PLA2G4A, PRRC2A, ABCA1, DDX20, CALM1, ACACA, DDX24, PITX2, SDF4, TRPM1, SHE, TUFM, CAVIN3, DYNC1LI1, DDX17, RPS21, MED12L, PSMC1, LCN12, DHX58, CROCC, PLOD2,
UBA52, NUP98, POLG, UBC, RRP1B, TCF12, CBFB, PRG4, ADAMTS20, FERMT3, H2AZ1, PKM, MAST4, SDF2L1, MYO18A, CTNND1, ADNP, ATM, ZC3H18, FOSL2, GSK3B, CNTN5, DNAJB11, ATP6V1D, EHHADH,
IGF2BP2, CPSF2, FZR1, FASTKD1, ETV6, IL1B, RAG1, SNRPD2, KARS1, MAP7D1, SMC6, DIP2B, WIPF1, ACTC1, H2AC4, OTUD4, MCTP2, NFIL3, SACS, TP53, H1-1, FZD10, XKRX, CYC1, MAGI1,
CEP170, MIB1, CDV3, AHNAK, DYNLRB1, LRP1B, MAP3K5, YBX1, GTF3C4, AFAP1, MAPK6, TEX2, ANXA2, SDHA, MAPK1, TBL2, CAVIN1, TUBB6, SOX2, SMTN, USP10, SETX, CNOT4, PRR11, ALPK3,
CFAP91, KCNG3, KMT2A, NCOR2, DPM1, MUC3A, CNOT11, TKT, BUB1, TRAK1, TMEM131L, ZNF354B, CALD1, CACNA1G, FOXP1, RPP30, PPA2, NRDC, ZNF740, PFDN2, FAM117B, RFX7, ARID5B, HIRA, SUCLG1,
TRABD2A, LUZP1, TMPRSS11A, PRKAR1B, TNS2, NDUFS2
